GO term: DNA strand displacement
Species: Rattus norvegicus
Database: Gene Ontology annotations
Description: The rejection of the broken 3' single-strand DNA molecule that formed heteroduplex DNA with its complement in an intact duplex DNA. The Watson-Crick base pairing in the original duplex is restored. The rejected 3' single-strand DNA molecule reanneals with its original complement to reform two intact duplex molecules.
Identifier: GO:0000732
Synonyms: strand displacement
Parent terms: is a DNA metabolic process; part of DNA recombination
Aspect: biological process
Evidence codes: IEA electronic annotation; ISO sequence orthology

Genes annotated directly (1):
- Rtel1 (regulator of telomere elongation helicase 1): involved in, IEA; ISO
